Organism: Homo sapiens
Source: miEAA, NPInter mature

microRNAs (1):
hsa-miR-125b-5p

microRNA set: GALNT18
